microRNA set: Biliary Tract Neoplasms
Species: Homo sapiens
Database: miEAA, MNDR precursor

microRNAs (12):
- hsa-mir-371a
- hsa-mir-663a
- hsa-mir-1184-1
- hsa-mir-451a
- hsa-mir-664a
- hsa-mir-486-1
- hsa-mir-124-3
- hsa-mir-124-2
- hsa-mir-151a
- hsa-mir-1972-1
- hsa-mir-509-1
- hsa-mir-203a
